# hypogonadotropic hypogonadism

Organism: Drosophila melanogaster
Source: Alliance of Genome Resources disease annotations
Evidence codes: IEA electronic annotation

A hypogonadism characterized by a impaired signalling by gonadotrpin relasing hormone.

Associated genes (4):
- Alk (Anaplastic lymphoma kinase): implicated via orthology, IEA based on Alk (Mmu)
- da (daughterless): implicated via orthology, IEA based on TCF12 (Hsa)
- ftz-f1 (ftz transcription factor 1): implicated via orthology, IEA based on Nr5a1 (Mmu)
- nord (nord): implicated via orthology, IEA based on NDNF (Hsa)

Further genes annotated to more specific terms (13):
- btl (breathless)
- Hs6st (Heparan sulfate 6-O-sulfotransferase)
- Sox100B (Sox100B)
- Kal1 (Kallmann syndrome 1)
- sws (swiss cheese)
- htl (heartless)
- sty (sprouty)
- AkhR (Adipokinetic hormone receptor)
- erm (earmuff)
- Sema2a (Semaphorin 2a)
- kis (kismet)
- Mkp3 (Mitogen-activated protein kinase phosphatase 3)
- TkR99D (Tachykinin-like receptor at 99D)

Identifier: DOID:0090070
Synonyms: CONGENITAL HYPOGONADOTROPIC HYPOGONADISM; congenital idiopathic hypogonadotropic hypogonadism; hypogonadotropic hypogonadism with or without anosmia; hypogonadotropism; isolated congenital gonadotropin deficiency
Parent terms: is a hypogonadism
Child terms with annotated genes: hypogonadotropic hypogonadism 11 with or without anosmia (1); hypogonadotropic hypogonadism 15 with or without anosmia (1); hypogonadotropic hypogonadism 7 with or without anosmia (3); hypogonadotropic hypogonadism 17 with or without anosmia (1); hypogonadotropic hypogonadism 16 with or without anosmia (1); hypogonadotropic hypogonadism 22 with or without anosmia (1); hypogonadotropic hypogonadism 2 with or without anosmia (2); hypogonadotropic hypogonadism 5 with or without anosmia (1); hypogonadotropic hypogonadism 19 with or without anosmia (1); Gordon Holmes syndrome (1); Kallmann syndrome (4)
